Organism: Danio rerio
Source: ZFIN single-gene phenotypes, by affected structure or process
Aspect: biological process

Genes whose perturbation gives this phenotype (2):
- akt2 (AKT serine/threonine kinase 2): (process quality) akt2<ihb505/ihb505> ZDB-PUB-170131-5; (process quality) akt2<ihb504/ihb504> ZDB-PUB-170131-5
- pomt1 (protein-O-mannosyltransferase 1): (delayed) pomt1<sa14667/sa14667> (AB) ZDB-PUB-240126-13

Phenotype: dorsal fin development
The process whose specific outcome is the progression of the dorsal fin over time, from its formation to the mature structure.
Identifier: GO:0033337
Parent terms: is a medial fin development
Child terms with annotated genes: dorsal fin morphogenesis (1)
